# cardiac ventricle formation (GO:0003211)

Organism: Mus musculus
Source: miEAA, GO Annotations indirect mature

microRNAs (30):
mmu-miR-106a-5p mmu-miR-106b-5p mmu-miR-1192 mmu-miR-122-5p mmu-miR-125b-1-3p mmu-miR-132-3p mmu-miR-17-5p mmu-miR-204-5p mmu-miR-20a-5p mmu-miR-20b-5p mmu-miR-223-3p mmu-miR-24-3p mmu-miR-26a-5p mmu-miR-27a-3p mmu-miR-27b-3p mmu-miR-29b-1-5p mmu-miR-30e-5p mmu-miR-327 mmu-miR-335-3p mmu-miR-340-5p mmu-miR-344d-3p mmu-miR-344e-3p mmu-miR-34b-5p mmu-miR-362-5p mmu-miR-410-3p
mmu-miR-495-3p mmu-miR-5101 mmu-miR-653-5p mmu-miR-673-5p mmu-miR-93-5p
